Organism: Xenopus tropicalis
Source: Gene Ontology annotations
Aspect: biological process
Evidence codes: IBA biological aspect of ancestor

Genes annotated directly (1):
- mepce (methylphosphate capping enzyme): involved in, IBA

Further genes annotated to more specific terms (4):
larp7, nop10, dkc1, nhp2

GO term: snRNA modification
The covalent alteration of one or more nucleotides within snRNA, resulting in a change in the properties of the snRNA.
Identifier: GO:0040031
Parent terms: is a RNA modification; is a snRNA processing
Child terms with annotated genes: snRNA pseudouridine synthesis (3); snRNA methylation (1)
